Organism: Homo sapiens
Source: Harmonizome dataset HPO Gene-Disease Associations
Set type: phenotype
Association: gene-phenotype associations by mapping disease genes to disease phenotypes
Measurement: association by data aggregation

Genes (18):
ADSL, ARFGEF2, CDKL5, CLP1, DEAF1, FMR1, FOXG1, GFM1, KCNT1, MECP2, MEF2C, NALCN, NEXMIF, SHANK3, SLC25A1, SLC25A12, ST3GAL3, TWNK

Set: poor eye contact
Difficulty in looking at another person in the eye. (Human Phenotype Ontology, HP_0000817)
Link: http://compbio.charite.de/hpoweb/showterm?id=HP:0000817
